Vdr (vitamin D (1,25-dihydroxyvitamin D3) receptor) (part 3 of 4)
Mus musculus, TFLink, small- and large-scale evidence

Targets, continued:
Hcst, Nup155, Epha3, Kifc2, Brsk1, Cramp1, Epb41l5, Defb34, Ecpas, Kmo, Pola2, Zfp202, Gm38119, Pfkp, Slc35h1, Nek10, Atxn3, Atg14, Rab44, Kbtbd7, Psmb4, Prelp, Arhgef5, Zfp141, Becn2,
Atad1, Adgre5, Diablo, Oxsr1, Adcy3, Aplp1, Nsun7, Mlec, Fam50b, Ankrd17, Trim8, Aldh9a1, Slc9b2, Srgap3, Gm27021, Snx24, Ssh1, Vav1, Tob2, B430305J03Rik, Klhl18, Zfp879, Apbb1, Eaf1, Rasal3,
Rad51, Hipk2, Pard3, Mylip, Tbx10, Ptges3l, Btbd9, Prr33, Ceacam3, Stpg4, Cklf, Pld1, Sec11a, Med25, Ppp1r15b, Nop10, Col6a5, Fgd1, Sirpd, Lrrc18, Macir, Snx29, Dcst1, Tmc3, Meis2,
Hook3, Cmah, Dnajc2, Aoc1l1, Ppt2, P3h3, Hint3, Gm5150, Rheb, Adh1, Siva1, Smok3c, Ciao2a, Sec16b, Nphp3, Mphosph10, Fam76b, Clec4a3, Chmp1a, Mccc2, Dpcd, Lzts2, Gemin4, Cdc23, Dennd2c,
Sdhaf3, Ezh2, Zbtb5, Or2aj6, Gm21981, Gm42791, Mrnip, Srsf3, Lrrn4cl, Impact, Tirap, Npy2r, Rpgr, Sdk2, Prps1l3, Tubgcp4, Pold2, Zfp948, Pdcd10, Cdc34, Asah1, Nup214, Moxd2, Calhm5, Or4c126,
Abl1, Clasp1, Mid2, Pde8b, Dlst, Btrc, Pus3, Mrps26, Gm44503, Map3k20, C1rl, Ccdc157, Slc25a4, Fam193a, Vmn1r212, Fam43a, Tmsb10, Cadm4, Abcg2, Wdr54, Elk4, Mettl13, Txndc9, Cav2, Arpin,
Vmn1r199, Thyn1, Fam204a, BC106179, Adam1a, Prrc2b, Endov, Taf4, Mfsd2b, Gbp7, Smarcad1, Pacsin3, Snx13, Or8h10, Tmem266, Foxj3, Plekha1, Pnpla8, Fbxw9, Itpr2, Ston1, Inpp5b, Slc25a45, Gstz1, Ciao3,
Gm29394, Clspn, Gzma, Plekhj1, Glo1, Secisbp2, Dnajc11, Gpr108, Snip1, Ing2, Klk1b8, Tmem42, Tmcc2, Zfp560, Zfp143, Arvcf, Odc1, Setd5, Ntmt1, Ccdc83, Abhd16a, Faah, Fam222b, Nosip, Fbll1,
Tmem176a, Fbxl12, Zfp105, Cul3, Nfkbid, Trir, Gas7, Chd8, Sult6b2, Cyp11a1, Acads, Rnf25, Mrpl43, Mypop, Gstm6, Zcchc24, Mtus1, Ppp1r3e, Raf1, Or10ag59, Dnajb14, Pomt2, Ints14, Grtp1, Stx5a,
Dstn, Gnpda1, Rhbdd3, Trem3, Zfp664, Ppp2r5c, Grhpr, Celf5, Dclre1b, Eif4g2, Mrpl1, Stmnd1, Ogfr, Ccdc73, Traf3ip2, Pef1, Pitrm1, Vcpip1, Eif1ad, Chrna6, Tmem135, Ttc1, Or52ad1, Kansl3, Wrnip1,
Mppe1, Wnk4, Gpd1l, Lefty2, Nudt12, Nop53, Atp10d, Cd46, Or4f47, Cd52, Gm26620, Asns, Snx32, Gpr85, Prxl2b, C2cd5, Mdk, Son, R3hdm4, Gosr2, Tspyl5, Usp53, Kcnh6, Dusp13, Ighv16-1,
Txlng, Arxes2, Arhgef19, Tnfrsf10b, Igkv1-133, Ttc39b, Pfdn2, Mrpl40, Orc2, Scoc, Mrps6, Arid5b, Smpd1, Cct4, Mtmr14, Tpgs1, Bckdk, Gm20517, Ugt2b1, Keg1, Rsph4a, Ormdl3, Ptgfrn, Anapc4, Serf2,
Fam81a, Pcdhgb1, Hic2, Amz1, Cep55, Gclm, B930094E09Rik, Lrrc31, Cfi, Ankrd49, Gng3, Tubb6, Cln5, Msh6, Fxyd7, Hbp1, Uox, Them6, Zbtb39, Gnl2, Il7r, Eny2, Acadl, Krtcap2, Bloc1s2,
Tmem63b, Lhx2, Lamb1, R3hcc1, Fbxo24, Sox9, Aph1c, Klk9, Heyl, Pigb, Tspan9, Gm10384, Mavs, Ca3, Trrap, Gigyf2, Foxk2, Vegfb, Sec22a, Spdya, Clcn3, Prkce, H2-T3, Marchf4, Med27,
Glipr2, Myo15b, Zdhhc6, Nkx3-2, Focad, Tdpoz6, Morf4l2, Rhbdd1, Prcc, Rims1, Cmya5, Pafah1b3, Ctr9, Akr1cl, Mrpl48, Slc33a2, Zfp869, Zfp174, Gm10643, Polrmt, Impa1, Gon7, Acaa1b, Rsrc2, Lrrd1,
Igkv4-53, Hnrnpab, Fhod3, Zbtb37, Gtf3c5, Reg3b, Arid4a, Ywhaq, Tcp1, Hes1, Slco1b2, Med28, Opn1sw, Emb, Msantd2, Pla2g12a, Disp1, Eif3i, Lars2, Eno4, Ythdf2, Stpg1, Ubqln1, Nhsl2, Vcan,
Mmgt1, Rnf121, Shroom3, Elovl7, Alppl2, Pex5l, Fam234b, Vmn1r201, Pbx1, Washc3, Pwwp3a, Fbxw17, Rpn1, Ube2q1, Pou2af3, Stmn1, Or5al7, Ano10, Rbm18, Tcam1, Proser3, Or6c33, Ifi214, Zfp575, Thap3,
G6pc2, Bace2, Lonp2, H2bc18, Gata1, Tbx15, Pappa2, Vav3, Mvd, Anpep, Llgl2, Nom1, Ugt2b34, Metrnl, Tsku, Cr1l, Gdpd5, Abcg8, Nrip1, Morn1, Pcgf5, Ribc1, Tomm40l, Mrpl53, Pdap1,
Ptpra, Tyrp1, Arnt, Slc30a6, Rmnd1, Atp7a, Gm14548, Nlrp3, Snap91, Gm8369, Tff2, 1700020L13Rik, Pcyt2, Gpbp1l1, Jup, Ccdc50, Rnf220, Celf3, Picalm, Kcnip4, Cdadc1, Fbxo32, Zc3h14, Eif4ebp3, Snx18,
Fhit, Armh2, Crat, Lce1i, Rftn2, Lrp2bp, Rab29, Ppa2, Plk1, Mrpl47, Acp2, Gm6034, Rsl1d1, Pigk, Mtf2, Spg11, Hook2, Ulbp1, Ctsb, Fam161a, Zmym3, Tnpo2, Ccin, Btbd3, Pkig,
Ehd3, Akap5, Camk2b, Thsd1, Dlg4, Akt1, Sprr2i, Lyrm7, St6galnac3, B4galnt2, Eif3e, Isoc2a, Rbm12b1, Tmprss7, Srp68, Igfbp7, Iffo2, Ppp1r7, Nhej1, Atox1, Zik1, Cdk15, Olfm3, Plin2, Ceacam20,
Bcr, Prmt6, Drg2, Ywhaz, Hoxc6, Vapb, Adprhl1, Pros1, Prpf18, Mars2, Actn4, Il31ra, Dhx38, Ak1, Slc6a5, Atp11c, Edem3, Gm15446, Rabggta, P3h2, Rita1, Rad9b, Usp30, Spns1, Slc25a23,
Nedd9, Shb, Fcor, Tmem51, Ncln, Nacc1, Il12rb2, Bicd2, Sae1, Hpgd, Ndufb2, Shkbp1, Dmp1, Cpeb3, Prpf4, Wbp4, Faiml, Mfsd12, Creb3, Crocc, Tuba4a, Or2ag16, Sec61a2, Hyi, Kdm4d,
Gm11983, Top2a, Kpnb1, Fam199x, Ddx19b, Tsen2, Farsb, Ebp, Mdh1b, Acss2, Scd1, Uba6, Scyl3, Gnb1l, Htra3, Hycc2, Ctnna3, Slmap, Ptcd1, Tbc1d10b, Kpna3, Coxfa4l3, Mov10, Vmn2r18, Furin,
Fcgbpl1, Fam20a, Mpp1, Pcdha3, Plekha5, Dph3, Lipe, Cryge, Fktn, Rpf1, Phf7, Sugt1, Fbxo44, Tspyl1, Ap1ar, Slco4a1, Mri1, Cyp3a11, Arrb2, Mrps12, Treh, Mia2, Rprd1b, Med19, Vwc2,
Hdc, Trp53rka, Tmem150a, Baz1b, Esd, Abtb3, Zdhhc18, Zfp322a, Abcb9, Aspa, Sir2l1, G6pc1, Mogs, Stx7, Rpl7, Sh3bgrl3, Rprd1a, Hectd3, Acsl3, B3gnt7, Fbn2, Sult1d1, Vma22, Casp8ap2, Bmal2,
Map4k5, Nthl1, Pms1, Plxna1, Tet3, Bcap31, Lhx3, Apc2, Frmd8, Gys2, Sntg2, Btnl2, Aqp1, Angel1, Acly, Ddias, Sirt1, Cebpz, Ippk, Akap1, Poc1a, Fip1l1, Strap, Nmi, E2f3,
Sprr2a3, Rab11fip3, Acd, Psg27, Emilin2, Ntn4, Otulin, Cfap65, Rab25, Or5ak4, Otop2, Gtf2ird1, Axl, Nudt19, Itga10, Ube2c, Capn7, Sms, Wdtc1, Dhps, Phkg1, Heatr6, Agpat5, Alox5, Jpt2,
Or2r3, Ttf1, Cers5, Ctu1, Ascc3, Msantd4, Abcc3, BC016579, Cybc1, Cenpt, Gtse1, Spata31e5, H2-T5, Afap1, Acy3, Boll, Tas2r140, Tor4a, Trpm8, Slc25a1, Kank3, Rae1, Aifm1, Taf3, Nr2f2,
Lims2, Mcub, Ankef1, Bap1, Hspbp1, Creg1, Cyfip1, Hint2, Selenon, Tmem191, Stat5b, Hmcn2, Vim, Cog4, Csf2rb2, Cwf19l1, Morc2a, Bhmt2, Tsc22d2, Kdm1b, Ppp1r3f, Bhlhb9, Serinc5, Axdnd1, Clcn6,
Fras1, Il11ra1, Wdr53, Alg13, Rfwd3, Traj56, Gm10974, Kif16b, Trdmt1, Ddit3, Hsp90b1, Cfap58, Muc1, Efcab3, Ankhd1, Olfm4, Cacna1g, Rbm33, Srxn1, Kctd15, Galnt7, Ces1h, Haspin, Cxcr4, Nat9,
Iqcg, Ccdc107, Nudcd2, Zfp655, Hras, Hipk3, Pigp, Or5m9b, Prmt7, Pdzd8, Casp9, Gm10715, Selenow, Rgs6, Atpaf1, Lpar5, Rps6ka1, Onecut2, Ralb, Cyth4, 1600014C23Rik, Mab21l2, Slc15a4, Zeb2, Ube2d2a,
Fibp, Sys1, Hnrnph3, Wdr46, Fam216a, Cybb, Tmem71, Lrrtm2, Gm5444, Rnf145, Adrm1b, Neu2, Phf12, Stk11, Rpl23, Banp, Nedd8, Cacna1c, Sorl1, Fosl1, Ap3b1, Insr, Ankrd12, Ubn2, Inip,
Wdr25, Arfgap3, Pmm2, Snx2, Or5w18, Pqbp1, Necap2, AA474408, Nr5a2, Uba1, Camk2g, Agrn, Prkar2a, Tmcc3, Ark2n, Znhit2, Vma12, Fbrsl1, Areg, 4930447C04Rik, Krt32, Kctd8, Pgap6, F930017D23Rik, Ang,
Trim23, Klk1b1, Hibch, Actl11, Ssmem1, Myoz2, Fbxo5, Mbp, Cstl1, Tradd, Daam1, Gpkow, Mex3a, Fer1l6, Adap1, Mmp27, Lrrc56, Dusp28, Hdac7, Naip5, Atg9a, Irgm2, Tm9sf1, Tmem8b, Ttbk2,
Npc2, Xaf1, Rnf32, Krt31, Foxd2, Themis2, Ajuba, Tasl2, Dlx5, Pwp1, Metap1, Scand1, Zfp553, Dbndd2, Trbv1, Ppp1r13b, Acadm, Cacfd1, Atp13a3, Pla2g15, Usp3, Tmem101, Usp43, Sirt6, Kif23,
Sec24d, Ifitm3, Gtf2e2, Mzf1, Oasl2, Igkj1, P2ry10b, E2f5, Atg4d, Arl8a, 6430548M08Rik, Fzd1, Gm7008, Bphl, Dpysl2, Aph1a, Fbn1, Snrpa1, Arfgef3, Mrpl23, Egflam, Rassf6, Ankrd2, Tmem260, Lyl1,
Blvrb, Gpr55, Rbis, Iqcc, Snx4, Cibar2, Tnfrsf14, Stk33, Bmpr2, Taf11, Rnf128, Ttc13, Wdr82, Pla2g6, Prss41, Atg3, Cox7b, Acox2, Rbm19, Etf1, Gdap2, Gab2, Srrd, Efcab8, Zfp383,
Fbxo45, Ubr2, Tbc1d19, Nup37, Ormdl2, Xpo4, Or8s8, Man2b2, Vmn2r117, Rps6kb1, Cdk18, Or4g7, Hibadh, Dnajc28, Ppig, Prrg2, Gfpt1, Col26a1, Dnmbp, Rpl11, Dbil5, Clec2d, Snapc2, Rab3gap2, Lrp6,
Sptssa, Hbs1l, Adamts7, Zfp958, Ifi35, Krt33a, Dnah10, Cryl1, Ulk4, Ms4a14, 5430401F13Rik, Zfp668, Sdr9c7, Depdc1b, Sort1, Pepd, Ptdss1, Bola3, Ccn5, Cyp2j9, Xpnpep3, Zhx2, Atp8a2, Psmd5, Rpap1,
Tlr4, Dthd1, Kif14, Plxnb1, Dnm2, Rpl10, Zfp28, Ptk2, Klhl17, Pnpla2, Sars1, Phpt1, Ntng1, Foxn3, Or52d3, Zfp36l1, Napepld, Nfkbiz, Gm10840, Sec61b, Ccdc150, Pik3cb, Fbxo7, Slfn2, Kctd11,
Errfi1, Snap29, Rbpj, Cbfa2t3, Marchf3, Bpifc, Coq4, Slc33a1, Fxr1, Armc1, Fbxo34, Cib3, Calcoco1, Efr3b, Blm, Reg1, Sema3f, Mrgprf, Dnajc21, Rnf227, Socs5, Mcm10, 4930535I16Rik, Amy1, Zzz3,
Or5d46, Hgfac, Smurf2, Pigx, Gins4, Zfp612, Idi1, Ppie, Cirsr, 2410002F23Rik, Spindoc, Nwd2, 1810010H24Rik, Tasp1, Fam131a, Cd200r3, Gm8113, Zfp819, Mcm3, Agap3, Slc7a15, Ube4a, Ptpn13, Abca1, Cep63,
Ino80e, Or4n4b, Trim31, Cisd2, Msrb1, Ankrd54, Hepacam2, Cnn3, Iigp1, Traf3, Prlhr, Etfrf1, Rnf6, Kptn, Gatd1, Arhgap4, Rab26, Arf3, Yeats4, Mapre2, Ggt7, Rfc1, Dst, Sgk1, Trpc3,
Arfgap2, Mex3d, Kansl1l, Yme1l1, Vwc2l, S100a9, Tmem265, Or6c212, Ddx20, Zfp839, Ppil1, Klhl7, Mrps2, Sik1, Ccdc18, Liph, Cry1, Timm22, Prkx, Foxred1, Prlr, Or5p58, Abhd10, Psph, Atp5f1d,
Olr1, Sc5d, Plaat1, Retn, Klf7, Atp6v0c, Dohh, Myh9, Iqschfp, Nr1d1, Ube2k, Lin54, Hook1, 9930022D16Rik, Cyp2c65, Sfxn3, Synj1, Sat1, Tbc1d14, Six4, Asb3, Sh3bgrl2, Osbpl11, Ca13, Med18,
Or52h2, Ddt, Rbfox3, Krtap27-1, Zmat1, Or5k3, Galc, Dyrk1a, Cd84, Slc11a2, Hyou1, Map4k3, Calu, Polh, Rnf122, Pms2, Anks3, Hemk2, Cep44, Ndufa12, Tgm3, Spcs1, Zfp106, Rassf1, Pi4k2a,
Marcks, Xylb, Hebp2, Arr3, Mrm2, Surf2, Gm20422, Golga5, Ero1b, Sorcs2, Ovca2, Taok3, Sf3b2, Tnfrsf22, Hrh4, Carf, Sart1, Gm12258, Tpo, Actl6a, Aldoc, Slc16a7, Smpdl3a, Tango6, Plekhf1,
Fcgr3, Sema6a, Tgm5, Eif2s3y, Plscr3, Sfrp2, Mgat4c, Lrig2, Ifit3, Tm4sf4, Cfap44, Stbd1, Polr2i, Ube2n, Ube2ql1, Pvalb, Sgk3, Ttc28, Slc29a3, Eif3f, Dap3, Hsd3b4, Ugt1a6a, Spp2, Or2y1e,
N4bp2, Angptl4, Sack1g, Selenom, Rrp1, Ccdc66, Fn3krp, Apobec1, Sp100, Scamp5, Zc3h11a, Cyb5r4, Aacs, Plxnc1, Bcl9, Tpsg1, Nol10, Trappc4, Sigirr, Elp1, Ugt1a6b, Rps6kb2, Tle2, Tmem50b, Aldh3a2,
Lrp11, Sarnp, Nqo2, Atmin, Gatd3a, Tnfsfm13, Or5d38, Ccne2, Slc25a17, Cars1, Acad8, Stag1, Efnb2, Igsf11, Enc1, Nrros, Mrgprx2, Map1b, Gba2, Neurod4, Antxr2, Cdk2ap2, N4bp2l1, Acot9, Cbs,
Srpra, Pank4, Dnhd1, Serpinb6a, Atp1b1, Bub1b, Zfp687, Ptpn4, Daam2, Zfp354a, Pim2, Skp1, Lrp1b, Cep78, Zfp235, 4930407I10Rik, Vmn1r4, Card6, Add1, Zfp119b, Atp8b2, Mmadhc, Slc35e3, Tmem209, Mif,
Bhlhe40, Trmt1, Mmp12, Man2c1, Lzts3, Vav2, Or4k35, Mta3, Ecm1, Gga1, Lgi1, Pdp1, Mms22l, Ercc3, Magi2, Sema3c, Sra1, Unc5cl, Pcdh19, Slc12a7, Hspa13, Pcyt1a, Emc6, Dad1, Nr6a1,
Tgtp2, Tfb1m, Msrb2, Cdc26, Rpl31, Ccdc88b, Wnk2, Isl2, Trim32, Xrcc5, Krtap20-20, Galnt15, Acsm2, 1810024B03Rik, Dusp11, Ak9, Atp6v0a4, Armc10, Saxo4, Fam53c, Caap1, Slc28a2, Igkv14-130, Stau1, V1rd18,
Ltn1, Tollip, Hbq1a, Endog, Sez6l2, Samd9l, Dipk1b, Yju2, Spart, Kctd18, Tmem119, Hnf4a, Rab5c, Pias1, Ccna2, Ap1g1, Tenm2, Nipbl, Ahdc1, Sdcbp2, Zyx, Wdr76, Rrm2, Smpd4, Coil,
Ccdc124, Sec23a, Phlpp2, Ninj2, Dtwd1, Or9q1, Uchl5, Polr2h, Nebl, Slc29a2, Il13ra2, Tesc, Cstf2t, Aurkb, Dock7, Mecom, Napa, Baz2b, Fgf21, Tmem158, H4c1, Gabrb1, Cited1, Wdr95, Tfip11,
Mid1ip1, Dhx36, Wfdc3, Glipr1, Ptn, Klhl33, Sptlc1, Fads1, Sack1h, Pfdn6, Gm136, Pja1, Osgepl1, Aif1l, Gucy1a1, Aanat, Utp23, Fbxo33, Zfp579, Bcorl1, Nwd1, Slc16a5, Ap5b1, Ifi27, Tnfrsf13c,
Trmt112, Pkn1, Krt78, Ccdc146, Nif3l1, Rsu1, Fam229b, Foxa3, Taf1c, Gp6, Mertk, Pomt1, Sf3a2, Rnls, Trim24, Tmtc3, Dtx3, Grpel1, Nherf1, Tbpl1, Ppp1r12b, Uhmk1, Epha7, Prrc2a, Paics,
Serpinb3a, Kidins220, Mafk, Impdh2, Dync1i2, Champ1, Crnkl1, Agpat3, Ms4a1, Rictor, Bcor, Rhof, Uggt1, Prdm15, Lrif1, Inf2, Pcbp2, Rpl38, Phtf2, Kif5c, Pde8a, Cstb, Septin8, Il1rl1, Zfp850,
Papss2, Lsr, Ccnjl, Bnip3l, Kpna1, Rprd2, Bloc1s5, Nxn, Yrdc, Pbrm1, Gm21985, Zfp397, Dlgap5, Apoh, Map3k7, Tmem161a, Irs1, Col23a1, Dnpep, Myzap, Kars1, Ephb3, Cherp, Arhgef17, Wdr91,
Tbc1d2, Or7a36, Doc2a, Tbc1d8, Stxbp5, Polr2g, Chd1l, Ampd3, Tmem270, Dgkg, Asb13, Serpina3g, Mmaa, Neurl1a, Gnpnat1, Zar1l, Icmt, Hgh1, Otud3, Nubp1, Dync1i1, Trp53rkb, Ush1c, Zfp689, Ppp4r1,
Egln2, Pcdhgc5, Mtdh, Zw10, Ptprf, Chst11, Lhx6, Peg12, Cep97, Hist1h2ap, Pgam1, Kcnk3, Ube3d, Mmp13, Corin, Fat1, Ppa1, Ticrr, Cdca5, Psmc1, Mrps9, Klrb1a, Trf, Gfi1b, Hmbox1,
Parp3, Lmcd1, Rgl3, Gar1, Ints8, Tmem247, Pgam2, Gm17304, Atat1, Limd1, Tln1, Hikeshi, Pcdhb5, Osbp2, Tecrl, Cspg5, Senp7, Mageb3, Gbp2, Gm10382, Zfand2a, Asf1b, Tmigd1, Lamp5, Soat2,
Vmn2r55, Atp5pf, Trak1, Tecpr1, Cdc40, C130032M10Rik, Dsg2, Vmn2r100, Cldn2, Zfp507, Slc10a5, Sectm1a, Pfkl, Zfp438, Scpep1, Abcc6, Il36rn, Ly6l, Ssh3, Zfhx4, Ireb2, Ndufaf1, Pdia6, Slc39a6, Rd3l,
Samd1, Hace1, Tmem167, Lrrc27, Flna, Lrrfip2, Stab2, Rmc1, Iqck, Tmem175, Fbxo47, Scamp2, Slc35b4, Msr1, Wnt10b, Plin3, Slc1a2, Yy2, Ugp2, Prim1, Klk1b5, Slc35a5, Igsf6, Hoxa11, Map4k2,
Smc2, Or2y1, Gse1, Tmem9b, D7Ertd443e, Spcs2, Myo1a, Nfrkb, Jade2, Apod, Ap4b1, Nploc4, Rxylt1, Rfx4, Islr, Tars2, Psma5, Reps1, Cpox, Map2k7, Lrrc73, Zfp524, Srpk2, Pgm2, A630023A22Rik,
Asb14, Trmt11, Dennd2d, Tmem198b, Osgin2, Syde2, Tmem97, Rpl36a-ps1, Or51h5, Or10ag56, Ppia, Tektl1, Mars1, Tmem229b, Cda, Hps4, Blnk, Cpt1a, 1700025B11Rik, Edc4, Or2o1, Txnl4b, Ahi1, Chmp4b, Trappc8,
Zfp418, Pfkfb3, Lipt2, Arhgef11, Ercc4, Wap, Csnk1g2, Rarg, Ube2t, Magt1, Fmo1, Snhg11, H2bc9, Gm20547, Rdh5, Tmc2, Mmp28, Oosp1, Tmed1, Pot1b, Psme3ip1, Slc4a2, H2-Aa, Adam2, Spats2l,
Prdx3, Mylk, Pxylp1, Has2, Zfp949, Stk32c, Sco2, Rpl10a, Tmprss4, Anapc2, Pjvk, Spata31e2, Dennd4b, Fbxo46, Slc41a2, Gart, Ptprb, Zfp729b, Zcwpw1, Dsn1, Trappc11, Lyplal1, Taz, Mrpl37, Recql,
Lyve1, Med22, Snai3, Piwil4, Wdr12, Myl6, Uap1l1, Wdr18, Hspa14, Pard6b, Cdkl1, Wdr47, Pals1, Rapgef4, Ppfibp1, Pagr1a, Thbs1, Iqch, Eed, Or51m1, Wipi2, Polm, Adprh, Or2a12, Birc2,
Ipo5, Fam117a, Or2ag20, Slc25a22, Efcab5, Ap3m1, Iah1, Kat2a, Skint6, Bltp1, Mrpl30, Slc25a38, Cetn3, Stag3, Vamp4, Zfp189, Nfatc3, Acaca, Safb, Ubqln2, Ptpdc1, Ccz1, Rbmxl1, Rps6, St18,
Sox18, Cxcl11, Pcdhga5, Cab39, Pggt1b, Ehhadh, Mrps28, Gna13, Zbtb49, Wdpcp, Kif18b, Nceh1, Nipsnap2, Zcchc8, Mfhas1, Ylpm1, Rbpms, Eif3l, Dynlrb1, Vps13d, Arl6ip5, Cenpk, Fbxo15, Prkaca, Ralgapa1,
Nsmce4a, Ptma, Tspan17, Mul1, Alg14, Bpifb9b, Ric1, Syf2, Vegfa, Mterf4, Ramp2, Tyw5, Trib3, Pmpca, Gtf2a1, Bin1, Ppp1r37, Zc3hav1l, Ypel2, Antxr1, Samd8, Nuggc, Dtx2, Col1a2, Zfp64,
Vsir, Rbbp4, Lox, Serpina3m, Plbd1, Ramacl, Ankrd44, Aasdhppt, Glt6d1, Cilp2, H2bc4, Enoph1, Txn2, Ahrr, Dedd, Nek3, Rnf146, Foxp4, Gm4894, Mrpl15, Ifitm6, Tcaf1, Tmem108, Itgal, Cdk5,
Ptgfr, Tnc, Nab2, Rybp, Snca, Rabgef1, Vit, Ahsa2, Noc3l, Magi1, Ppp2r3d, Ddx6, Ifng, Arcn1, Pfkm, Tspan5, Pmepa1, Ltv1, Upf2, Vmn1r185, Clip2, Pdgfa, Pink1, Irx3, G6pc3,
Mgst2, Zfp521, Crocc2, Dnajc19, Stxbp4, Exoc2, Krt42, Smad2, Orai2, Rasal2, Card10, Shc1, Bivm, Slc22a2, H2-T22, Tmem80, Kdm5b, Prcp, Nde1, Slc25a16, Plagl1, Rin3, Ccl4, Mag, Or9i1b,
Vps26a, Rcn2, Pdcd11, Gm26938, Irgm1, Cep126, Dazap1, Lgals4, Rgs20, Tyw1, Msl2, 9330159F19Rik, Agxt, Spam1, Eif1ad19, Zfp938, Ptk2b, Fntb, Mrps33, Fabp12, Itsn2, Pdgfd, Gmnc, Bcl2l12, Gpr65,
Mier2, Zswim8, Marchf1, Dhrs9, Upb1, Slc22a21, Ighv1-19, Ncr1, Siglec5, Rit2, Wnt5a, Fam133b, Twnk, Smpdl3b, 6820408C15Rik, Clcnka, Etl4, Vmn2r112, St6galnac2, Zfp354c, Septin3, Atad2b, Brwd3, Acbd6, Guca2b,
Ofd1, Cpne1, P4ha3, Mrps16, Rela, Prom2, Sfpq, Raph1, Hemgn, Ovol3, Arpc1b, Cd9, Glt8d1, Ap5z1, Kat7, Xrcc1, Tor3a, Dner, Masp1, Rbm3, Dtymk, Zfp933, Hdac5, Cuedc1, Clca3a1,
Zcchc7, Garnl3, Polr1b, Tpm3, Smim30, Rab3c, Ighv1-62-1, Bahcc1, Gnb1, Itga6, Ica1, AU040320, Get1, Bcar3, Scd2, Atp5f1b, Tsga13, Osbpl6, Crx, Ascc2, Rab21, Pkd1l3, Abca12, Syne3, Sf1,
Mis12, Or6c2, Lum, Col2a1, Ston2, Pithd1, Glmp, Exog, Mthfd1, Dlk2, Usp34, Ptgs1, Chst12, Ubxn2b, Gm6899, Srsf2, Vrk2, Actr6, Hgf, Spef2, Gemin2, Mc1r, Ccdc163, 4933408J17Rik, Cntnap2,
Clns1a, Pmm1, Zbtb33, Itga2, Alkbh4, Tbx19, Igkv14-126, Cry2, Golgb1, Fam174c, Zfp12, Ly6e, Maoa, Ugt1a1, Txnrd1, Or14c45, Il17re, Mrpl10, Adcy9, Flii, Adra2b, Rab27a, Sertad4, Mims1, Tsr2,
Tspan4, Rbm15b, Pkn3, Arrdc4, Plgrkt, Pak4, Ank2, Gm14137, Fnta, Or5w13, Mmp1b, Aimp1, Emx2, Etnk1, Rars1, Snx33, Dmrt3, Or10q3, Taok1, A730061H03Rik, Ppp1r14b, Gm10642, Gprc5d, Nmb, Tbc1d23,
Klrb1c, Dedd2, Pip5kl1, Xpo6, Stt3a, Sik3, Phf10, Popdc1, Lgalslb, Cntn2, Bub3, Ggcx, Urod, Exoc5, Aig1, Epdr1, Sntg1, Utp20, Stim1, Prkar1a, Tmem167b, Mettl21c, Kcnmb2, Ubp1, Rhobtb3,
Pten, Ttc5, Rabgap1, Gramd2b, Trit1, Or5an10, Dnal1, Tmem156, Rbbp9, Map2k1, Tmed4, Nemf, Myb, Acot7, Stub1, Gid4, Gbp5, Zfp58, Galm, AW551984, Syt14, Kif22, Vasn, Ces1d, Scel,
Gm973, Nudt4, Efhc2, Naxe, Ranbp10, Rbms2, Gpr33, Cabp1, Ocel1, Alg2, Pir, Optn, Tnip2, Ulk1, Hsd17b2, Zbtb48, Nbeal2, Rnasel, Sirt3, Cyp2j13, Ifne, Cfhr1, Tgfb3, Esp34, Gimap9,
Abhd4, Sfmbt1, Supt6, Rabgap1l, Patz1, Abcc5, Cd53, Cep89, Dcaf1, Ublcp1, Pate6, Taco1, Abhd16b, Nicn1, Tnfrsf12a, Slc38a10, BB014433, Pfkfb4, Pemt, Pik3cd, Pik3r4, Galntl5, Thap2, Slc6a17, 9530068E07Rik,
Deaf1, Smim22, Lkaaear1, Btbd10, Gja8, Gm12886, 3425401B19Rik, Zbtb11, Zmym1, Rif1, Actg1, Tlr2, Ptp4a1, Rbbp6, Tmem45b, Crot, Hes6, Inafm1, Zan, Taf1d, Krtap12-22, Grk5, Scyl1, Ahctf1, Shld1,
Chd6, Exoc4, Zfp87, St3gal5, Acvr2a, Gstcd, Ankrd10, Hrct1, Pex6, Tm6sf2, Dnajb12, Nek4, Coro6, Ache, Col18a1, Egfr, Pgap3, Pomgnt2, Alg6, Otop1, Smad5, Ubox5, Ccl2, Dennd4c, Ccdc15,
Methig1, Irx2, Ogn, Cst11, Plaur, Gm10961, Rapgefl1, Cbr1, Brms1l, Morf4l1, Rab13, Borcs5, Mpdu1, Eif5, Kctd2, Rtca, Cib2, Gtpbp10, Minpp1, Six5, Cd3g, Abcf3, Cep350, Nat8, Slc25a19,
Tigd2, Blcap, Tardbp, Exosc3, Capza1b, Gm20518, Mgat4e, Trib2, Trnau1ap, Psmd3, Sh3rf3, Nup93, St13, Hacd3, Hcfc1, Matr3, Necab3, Hspbap1, Klhl24, Wscd2, Oas2, Or13a17, Leprot, Adap2, Ip6k1,
Tmem86b, A1cf, Slc38a6, Serp2, Bmp2k, Gpr75, Slco2b1, Slc35g2, Mrtfa, Rprm, Mcu, Or8k32, Lpar1, Trp53bp2, B3galt2, Steap1, Pole4, Ankub1, Cyp2s1, Atp13a1, Krtap4-25, Adamts17, Or7e170, Fmnl2, Ufm1,
Tle3, Mynn, Lpin1, Brca1, Spns2, Serpinb13, Abhd14b, Or5t16, Ifnar1, Map6d1, Hddc2, Aptx, Tnfsf8, Uqcrfs1, Mcm6, Zfp994, Alcam, Foxc1, Nhlrc3, Ubc, Ptpn23, Ghr, Pcnt, Prl3c1, Apeh,
A730049H05Rik, Cenpa, Ivd, Rsbn1l, Col11a1, Ppp2r1a, Ccn4, 2200002D01Rik, B4galnt1, Rras, Atf5, Specc1, Lonrf1, Itpkc, Cwc25, Rnf187, Rab28, Tmem200a, Nfu1, Phrf1, Usb1, Or2l13b, Rhod, Scara5, Smurf1,
Shprh, Plac1, Cenps, Ece2, Dll4, Zfp606, Atp5mk, Zfpl1, Gxylt1, Rec8, Sucla2, Gpalpp1, B4galnt3, Gm9945, Megf9, Sugp2, Or51aa2, Eqtn, Garem2, Mob1a, Heph, Ints6l, Csde1, Mrps18a, Nkd1,
Ints9, Mettl21a, Trim36, Pepf, Bnc2, Ap4m1, Lix1l, Crlf2, Cep20, Cox11, Or5bh3, Or4c123, Zfp326, Il6, Ate1, Map2k3, Banf1, Card19, Disp2, Zfp182, Cacna2d4, Gpaa1, Zfand3, Sftpb, Larp1,
Dll1, Psmb2, Ankrd6, Metap2, Ticam1, Nrxn1, Calhm2, Trbc2, Gm10782, Ndrg4, Kif24, Lpcat4, Ripply1, Cox5a, Itga9, Wdr17, Vdac1, Unk, Ubl4a, Arhgap23, Mdh1, Clip1, Mxd3, Atp5mc3, Cit,
Cox7a2, Zmat4, Spsb2, Bmi1, Arg1, Plscr2, Arl10, Gucy2c, Cfap119, Proc, Slc49a4, Rnf41, Tspan12, Il2rb, Erfe, Zfp286, Ddx59, Mapkbp1, Rnf31, Kdm8, Rptn, Cbl, Gas2l1, Srarp, Cmc4,
Rpf2, Socs2, Psmg4, Gng7, Cdh9, Arsg, Cyp2r1, Arhgap45, Ppp2r1b, Klhl36, Nkapl, Gm11175, Rexo1, Tchp, Bbox1, Scin, Hcfc1r1, Brinp2, Slx1b, Gkap1, Ttll10, Zfp872, Tob1, Elp6, Orc1,
Cyp2ab1, Krtcap3, Zfp788, Bid, Ap2a2, Gpi1, Rbms3, Smad6, Tgfbi, Zfp821, Eif4e2, Wee1, Bop1, Kctd1, Zfp101, Asb15, Ankrd1, Ropn1l, Cyp2b10, Pdss1, Frat1, Tmprss11f, Ccdc12, Nufip2, Pigw,
Cpsf7, Or4a81, Eef1d, Pofut2, Mtx2, Mpp4, Cxcl5, Cyp2e1, Rpl6, Idua, Rnf115, Mx2, Gm8180, Gjb4, Pwwp2a, Kif28, Tnfaip3, Clic3, Shisa4, Lrrc34, Shfl, Naa80, Ugt2b38, Magea3, Pxmp2,
Polr1has, Camta1, Rpsa, Tmem63a, Lrp4, Clcc1, Pts, Mtrex, Pecam1, Or6k2, Nudt6, Tnfaip8, Il12rb1, AI854703, Eid1, Rdh16f2, Pop1, Tmem198, Lypla2, Ankrd13a, Tppp3, Arf4, Snx27, Dnah7a, Ppp3ca,
Hnrnpc, Ppp1r9a, 1500011B03Rik, Galns, Atrn, Snai1, Lrrc25, Ndufa6, Or8k17, Ttl, Pygm, Specc1l, Zbtb6, Ip6k3, Zfp975, Siglec1, Ccdc32, Mzt2, Fnbp4, Fhad1, Spmip7, Dlec1, Ccr2, Semg1, Rcan1,
Bcl2, Ncbp2as2, Zfp952, Selenoi, Slc25a39, Bcdin3d, Podnl1, 2210016L21Rik, Arhgap5, Wdr48, Stac3, Zbtb38, Cyp4f17, Rnf14, F2rl1, Or8g50, Zc3h8, Timcc, Rgs22, Grin2c, Dok6, Slc25a11, Rcn3, Tifab, Actn3,
Brinp3, Napb, Slc8a3, Phactr2, Rsrp1, Naa35, Il34, Taf6l, Phc2, C1qa, Kcnh3, Dux, Pdcd6ip, Mcur1, Ano8, Lpin2, Jmjd8, Il2ra, Ninl, Hddc3, Ppat, Cfap97d1, Msx2, Gpr157, Gnai2,
Acox1, Zfp423, Ddx23, Atg4b, Kank1, Mfsd6l, Mical2, Spag7, Cacna1i, Lmod3, Rad1, Irf8, Rbm4, Ppp4r3a, Cacybp, Epb41l3, Rnf40, H2-DMb2, Myo1h, Nup35, Or52z15, Hsp90aa1, Pnpla7, Ift70b, Spaca6,
Aars2, Snx21, Mthfr, Trim72, Cdo1, Pbx3, Smim26, Litaf, Irf6, Mfsd8, Eeig1, Dock4, Runx1t1, Naa38, Nenf, Stat5a, Misp3, Eps15l1, Zbtb45, Podn, Cdk1, Lrrc2, Rpl41, Ssc5d, Ackr4,
Vezf1, Zxdc, Cfap46, Pacsin2, Ntn3, Mcmbp, Ahcy, Cenatac, Atrx, B3gnt9, Mapk1ip1l, Apex1, Crip1, Tuba3a, Prkacb, Il17rc, Atp5mc2, Mgat4b, Mat2b, Nsdhl, Rbmx, P2ry6, Plk3, Wfs1, Ghitm,
Igkv4-70, Grhl3, Eml4, Eif5a, Magi3, Avpi1, Immp2l, Nrn1l, Cd82, Obsl1, Dhrs7b, Ttc22, Chd4, Ube2a, Entpd6, Rnf8, Ly9, Polr3k, Tfg, Galk2, Bcl2l14, Efemp2, Fryl, Nuf2, Kcnab1,
Brdt, Trabd, Cdx2, Samsn1, Hcar2, Pum3, Lsg1, Lrrc10b, Mpdz, Klhl10, Thumpd3, Harbi1, Cers1, Cyhr1, Cdk4, Tnni2, Kcnk10, 9430069I07Rik, Ostf1, Cdh23, Tlcd1, Arid1b, Fcgr2b, Lrpprc, Abcc1,
Atp10b, Cul4a, Oas3, Scaf1, Stac2, Calm1, Rbm7, Recql4, Rnf4, Knop1, Lgr4, Stambp, Bach2, Csdc2, Rgma, Gimap1, Thumpd1, Trim47, Plk2, Rhbdd2, Gm4861, Eogt, Pianp, Celf2, Ak3,
Marcksl1, Rapgef2, Rnf214, Nfe2l2, Zfp382, Zbtb26, Tiam1, Lgr6, Sorbs1, Setd7, Nfs1, Snap23, Wdr89, Arfrp1, Yipf6, Haus2, Dtwd2, Mtcl2, Heatr5a, Gtpbp8, Tmem37, Rarres2, Nos2, Mtch2, Tnfrsf13b,
Cth, Nubpl, Ttc41, Hoga1, Esx1, Deptor, Kif20a, Rab22a, Steap4, Creb3l3, Zbtb10, Cyp4f15, Btaf1, Fbxl17, Tmem129, Wfdc15b, Ccdc88c, Ypel1, Galnt13, Tubgcp5, Atg16l1, Abhd15, Lysmd1, Enox1, Cpne2,
Hmcn1, Tmem139, Srebf1, Pnpt1, Arhgap28, Copg1, Afp, Tgfbr1, Nup54, Nat8f1, Rft1, Hyal3, Kctd17, Med8, Large1, Plekho1, Smad7, Ugt2b37, Yipf2, Mrpl33, Tasor2, Mtmr2, Gm17019, Dact3, Fzr1,
Virma, Ddx41, Snx16, Arhgef25, Shc4, Pdpk1, Slc39a5, Sgo2, Bpifa5, E4f1, Zfp275, Itgb8, Rpn2, Prss36, Pbx4, Ggnbp2, Pitpnm2, Fundc2b, Trp53i13, Ypel3, Eno1, Washc5, Rsl24d1, Arl5a, Or5al5,
Upf1, Kynu, Ephb6, Sgip1, Fem1a, Ipo8, Sobp, Zswim1, Lbhd1, Oat, Hpse, Igsf3, Teddm1a, Zmat2, Ikbkg, Chp1, Adamts10, Mpz, Ly96, Vmn1r214, Src, Vmac, Ubap2, Jagn1, Taf1,
Dmpk, Prkd3, Junb, Ndufs3, Serpinb12, Utp15, Rigi, B4galt6, Akr1c13, Or5p54, Pcnp, Tafa3, Cux1, Tigd5, Tbx21, Srrm4, Aste1, Nars1, Apex2, Adarb1, Csrp1, Zfp526, H6pd, Ung, Pgam5,
Nckap1l, Trip10, Plpp1, 2610318N02Rik, Ttk, Gstm3, Slc16a10, Serpinh1, Fam178b, Adat3, Fastkd2, Cnst, Pdzrn4, Zfp874a, Lamtor3, Sf3a3, Plekhh3, Smim31, Azin2, Ptgs2, Abcb1b, Tmem70, Glce, Mt-Cyb, Gm27235,
H2-T24, Rpain, Pax3, Otub1, D5Ertd579e, Clba1, Zfp35, Igkv4-61, U2af1l4, Dmwd, Or2ah1, Rab4b, Or5p76, Wnt6, Tp63, Mep1a, Cnot7, Arsj, Degs1, Zfp236, Npc1, Ptges3, Med4, Ctxn3, Galnt9,
D930048N14Rik, Prss50, Fosb, Dnajc25, Tcerg1l, Utrn, Postn, Znhit6, Eif1, Spryd7, Tor1aip1, Rpgrip1l, Rrp7a, Gch1, Arhgef2, Psmc3, Pus7, Syt12, Npm3, Tmem230, Eif5b, Hspb7, Ensa, Slc16a6, Snapc3,
Smad1, Gcnt4, Slc7a3, Aldh7a1, Bcl7b, Trap1, Phf6, Ppp1r16a, Gclc, Ttc12, Bcl2a1a, Tmie, Pla2g4f, Dynlt5, Limch1, Fkbp3, Mrpl52, Mkrn1, Xrcc2, Mak16, Faap100, Gpc1, Rfx1, Idh1, Man1b1,
Commd4, Atf7, Nxt1, Ccdc14, Zfp513, Eif3j1, Pank1, Zbtb17, Sac3d1, Med17, Eepd1, Klk10, Rpl37a, Zranb2, Clstn1, Tmem184c, Ccl6, Fndc11, Nup43, Nfkb1, Tmem17, Mgmt, Ngef, Acp4, Tmem109,
Huwe1, Cage1, Slc26a7, Fxyd1, Dhx32, Tmem208, Crabp1, Ecm2, Osbpl9, Katnbl1, Or51a24, Dnase1l1, Eif4a3l1, Rfc4, Rb1, Thap12, Btg1, Mink1, Mettl25, Zfp764, Pcdhb15, Fam234a, Limd2, Or5d18, Adh4,
Eid2b, Iqgap1, Ros1, Gpr35, Sin3b, Rgs12, Hdac6, Plek, Ankrd35, Bdkrb1, Nfkb2, Dsc2, Sema4c, Psmd12, Ddx19a, Rnf111, Hsdl2, Fstl5, Gpr61, Cacul1, Pgs1, Erlec1, Ccng1, Cfap70, Eda2r,
Ano7, Cachd1, E030030I06Rik, Derl1, Hoxa7, Ccdc28a, Entr1, Zc3h3, Serpini2, Chpt1, Vmn2r17, Fbxo17, Sh3bp5l, Smim17, Fgf15, Tarbp2, Or8k21, Znrd2, Tasor, Itpa, Fkbp1a, Bcl11a, Crem, Thoc1, Vmn2r96,
Srek1ip1, Phkg2, Map1s, Homer2, Mdh2, Zfp729a, Hs3st3b1, Ist1, Nudt5, Tescl, Ctsc, Slc38a2, Rpl18a, Rbms1, Foxf2, Pabpc1, Cyb5rl, A930002H24Rik, Mettl27, Vegfd, Mrpl18, Rrp12, Cdkn1b, Pip4p2, Or52e4,
Atp8b3, Nsf, Pycr2, Fgfbp3, Daglb, Tex53, Dnajb2, Letm1, Scnn1g, Rad51c, Zdhhc17, Klhl20, Prpf3, C1qtnf7, Cirbp, Llph, Tsfm, Rbbp5, Tgfa, Mast2, Ttll9, Tram2, Fbxo31, Hsd11b1, Etnppl,
Armc9, Zfp974, Tmt1b, Sult1c1, Neurl3, Ehd1, Dixdc1, Retreg1, Pabir1, Tbpl2, Cyp2c37, Cyp2d34, Iglc2, Adam34l, S100a1, Akr1c6, Prpf40a, Ttll11, Osbpl8, Ap3m2, Acot12, Slco6d1, Zfp92, Steap2, Glrx5,
Wdhd1, Sh2d4a, Syne2, Rab15, Atp6v1h, Pofut4, Vmn2r88, Creb3l1, Eef1b2, St3gal2, Psmb5, Slc22a15, Ddx51, Hps6, Blvra, Cisd1, Mcoln1, Etfbkmt, Intu, Gm28042, Or7c19, Adamtsl1, Cald1, Amer3, Hrh3,
Aagab, Ddx21, Nicol1, Stx18, Slc4a5, Braf, Gm10699, Plekhm2, Or8s10, Fsd1l, Dhx58, Gpc6, Fbxo42, Adamtsl4, Epg5, Sipa1l3, Ss18l1, Lrriq3, Ints3, Iscu, Fbxw7, Mdga1, F3, Vps26c, Bbs7,
Slc46a3, Cltc, Bend6, Tmem168, Trem2, Get4, Tstd1, Plcxd1, Gm10720, Foxj1, Akr1c14, Gda, Tmem240, Cwc15, Akr1b10, Hinfp, Frrs1, Kirrel1, Vmn1r230, Plrg1, Aarsd1, Sh3glb1, Arhgef1, Rnf38, Itm2c,
Tmem205, Prkcd, Evc2, Depdc5, Hpdl, Zfp52, Ifit2, Tnks2, Usp17la, Or8h7, Cd79a, Gm6569, Rpl36-ps4, Tmod3, Ost4, Zdhhc20, Rufy4, Slc16a11, Ncoa6, Dnai4, Pate8, Mrps17, Tmem39a, Phldb2, Gbe1,
Git2, Marveld3, Spag5, Zbtb21, Or1q1, Sgsm3, Crkl, Zfand4, Ctdnep1, Shq1, Acta2, Fbxl9, Dpf2, Tnrc6b, Smok2b, Sgpp1, Nit1, C2, Tmem127, Arl2bp, Entpd5, Clca4a, Bco1, Klra2, Fam163a,
Dse, Chek2, Arhgap21, Dhrs11, Gng4, Acsm1, Ndufc2, Ptprr, Tubg1, Scap, Pcolce2, Tpd52, Guk1, D2hgdh, Znrf1, Cables1, Ing3, Ubr1, Ugt2a2, Kansl1, Or52n4, Sirt2, Nbas, Tnfsf4, Lcp2,
Fzd2, Batf3, Hp, Chuk, Gtf2h5, Pin4, Nlrp6, Supv3l1, Gaa, Tmem184b, Ilf2, Mrpl34, Aggf1, Fpr-rs7, Ppme1, Stk35, Nmu, Nectin3, Isg20l2, Dym, Slc9a3, Mamld1, Ppcdc, Pea15a, Nifk,
Amz2, Golga4, Gjc1, Cnot1, Mtx1, Sypl1, Gramd1a, Desi1, Gsk3b, Serpina3k, Fdx1, Fads6, Tnfaip1, Tmeff1, Zfp738, Lpar6, Cenpe, Col13a1, Bpnt1, Dpp8, Gpr19, Vps54, Ccdc170, Septin11, Orai1,
Vps26b, Man2a1, Zbed3, Svbp, Spag8, Styxl1, Rce1, Fzd9, Chkb, Sgce, Ino80, Or6c66b, Vmn2r58, Cnot3, Sardh, Chrdl2, Pcp4l1, Vps72, Kcne1, B3gnt3, Tatdn3, Gcnt3, Josd2, Csn1s1, Ppp1r12c,
Acot8, Ssb, Cilk1, Ube3c, Pom121, Tmem25, Fbxw21, Cd93, Aldh3b1, Myo1d, Evpl, Snx14, Hhip, Spx, Rtkn, Trgj2, Bbc3, Nprl2, Zfand5, Pkib, Dram2, Zfp516, Tefm, Mfap1a, Anxa7,
Spag4, Matn3, Rpa3, D8Ertd738e, Zfp273, Rexo2, Gm43191, Pou1f1, Macf1, Dync2i1, Ism2, Tmem138, Cdc20, Slc16a4, Tmem217, Atg16l2, Fars2, Havcr2, Or5b21, Csf2rb, Umps, Kif2c, Zfp512b, Dr1, Or5b122,
Sptan1, Nop9, H2ax, Prss37, Rcbtb1, Epyc, Klhl12, Tnf, Zfp41, Polr3gl, Rai14, Apba3, Adora2b, Atp6v1a, Ankrd45, Fkbp14, Ep400, Parl, Sprr1a, Cd63, Togaram1, Glb1l, Ccdc159, Tbr1, Bsdc1,
Wdr45, Vmn1r21, Zfhx3, Hmgb2, Ext2, Slc10a4-ps, Sgsm2, Pcm1, Dennd6a, Cep95, Map7, Or2z8, Tk1, Map1lc3a, Trpc4ap, Ube2g2, Lims1, Naaa, Tmbim4, 1810065E05Rik, Ccdc138, Larp4b, Nr3c2, Kpna6, Cplane1
